Organism: Sus scrofa
Source: Gene Ontology annotations
Aspect: biological process
Evidence codes: IEA electronic annotation

Genes annotated directly (1):
- HSD17B4 (hydroxysteroid 17-beta dehydrogenase 4): involved in, IEA

Further genes annotated to more specific terms (1):
ABCD1

GO term: very long-chain fatty-acyl-CoA metabolic process
The chemical reactions and pathways involving very long-chain fatty-acyl-CoAs, any derivative of coenzyme A in which the sulfhydryl group is in a thioester linkage with a very long-chain fatty-acyl group. A very long-chain fatty acid has an aliphatic tail containing more than 22 carbons.
Identifier: GO:0036111
Synonyms: very long-chain fatty acyl CoA metabolic process; very long-chain fatty acyl-CoA metabolism
Parent terms: is a fatty-acyl-CoA metabolic process
Child terms with annotated genes: very long-chain fatty-acyl-CoA catabolic process (1)
